resistance to tunicamycin (part 1 of 2)
Schizosaccharomyces pombe, PomBase single-locus phenotype annotations

An increased chemical resistance phenotype observed in the vegetative growth phase of the life cycle in which cells grow in the presence of a higher concentration of tunicamycin than normal.

Identifier: FYPO:0001034
Synonyms: resistance to tunicamycin during vegetative growth; resistant to TM; resistant to tunicamycin
Parent terms: is a increased resistance to chemical during vegetative growth

Genes whose perturbation gives this phenotype (796):
- itr1: itr1delta (deletion, cell growth assay) PMID:37787768
- tam8: tam8delta (deletion, cell growth assay) PMID:37787768
- iec3: iec3delta (deletion, cell growth assay) PMID:37787768
- reg1: reg1delta (deletion, cell growth assay) PMID:37787768
- tor1: tor1delta (deletion, cell viability assay) PMID:34984977
- mod5: mod5delta (deletion, cell growth assay) PMID:37787768
- dsd1: dsd1delta (deletion, cell growth assay) PMID:37787768
- dsc4: dsc4delta (deletion, cell growth assay) PMID:37787768
- tsf1: tsf1delta (deletion, cell growth assay) PMID:37787768
- dld2: dld2delta (deletion, cell growth assay) PMID:37787768
- san1: san1delta (deletion, cell growth assay) PMID:37787768
- uvi31: uvi31delta (deletion, cell growth assay) PMID:37787768
- SPOM_SPAC23C4.09C: SPAC23C4.09cdelta (deletion, cell growth assay) PMID:37787768
- coa5: coa5delta (deletion, cell growth assay) PMID:37787768
- SPOM_SPCC794.03: SPCC794.03delta (deletion, cell growth assay) PMID:28945192; SPCC794.03delta (deletion, cell growth assay) PMID:34984977
- rpl4302: rpl4302delta (deletion, cell growth assay) PMID:37787768
- SPOM_SPAC9.02C: SPAC9.02cdelta (deletion, cell growth assay) PMID:37787768
- set1: set1delta (deletion, cell growth assay) PMID:37787768
- mmp2: mmp2delta (deletion, cell growth assay) PMID:37787768
- SPOM_SPAC212.02: SPAC212.02delta (deletion, cell growth assay) PMID:37787768
- SPOM_SPBC21B10.15: SPBC21B10.15delta (deletion, cell growth assay) PMID:37787768
- zip2: zip2delta (deletion, cell growth assay) PMID:37787768
- tip1: tip1delta (deletion, cell growth assay) PMID:37787768
- rsm1: rsm1delta (deletion, cell growth assay) PMID:37787768
- poz1: poz1delta (deletion, cell growth assay) PMID:37787768
- eno101: eno101delta (deletion, cell growth assay) PMID:37787768
- sin1: sin1delta (deletion, cell growth assay) PMID:28945192; sin1delta (deletion, cell growth assay) PMID:37787768
- bfr1 (plasma membrane brefeldin A efflux transporter Bfr1): bfr1delta (deletion, cell growth assay) PMID:37787768
- nth1: nth1delta (deletion, cell growth assay) PMID:28945192; nth1delta (deletion, cell growth assay) PMID:37787768
- rga4: rga4delta (deletion, cell growth assay) PMID:37787768
- SPOM_SPBC1271.07C: SPBC1271.07cdelta (deletion, cell growth assay) PMID:37787768
- pex14: pex14delta (deletion, cell growth assay) PMID:37787768
- SPOM_SPAC27E2.11C (Schizosaccharomyces specific protein): SPAC27E2.11cdelta (deletion, cell growth assay) PMID:37787768
- elp1: elp1delta (deletion, cell viability assay) PMID:34984977
- urg2: urg2delta (deletion, cell growth assay) PMID:37787768
- iec1: iec1delta (deletion, cell growth assay) PMID:37787768
- gud1: gud1delta (deletion, cell growth assay) PMID:28945192
- mtl16: mtl16delta (deletion, cell growth assay) PMID:37787768
- mfs1: mfs1delta (deletion, cell growth assay) PMID:37787768
- osh2: osh2delta (deletion, cell growth assay) PMID:37787768
- rqt3: rqt3delta (deletion, cell growth assay) PMID:37787768
- est1: est1delta (deletion, cell growth assay) PMID:37787768
- mug170: mug170delta (deletion, cell growth assay) PMID:37787768
- gar2: gar2delta (deletion, cell growth assay) PMID:28945192
- gcn20: gcn20delta (deletion, cell growth assay) PMID:37787768
- dcn1: dcn1delta (deletion, cell growth assay) PMID:37787768
- SPOM_SPCC4F11.03C: SPCC4F11.03cdelta (deletion, cell growth assay) PMID:37787768
- isp4: isp4delta (deletion, cell growth assay) PMID:37787768
- sac32 (nuclear export factor): sac32delta (deletion, cell growth assay) PMID:28945192; sac32delta (deletion, cell growth assay) PMID:37787768
- mug143: mug143delta (deletion, cell growth assay) PMID:37787768
- apl3 (AP-2 adaptor complex subunit Alp3): apl3delta (deletion, cell growth assay) PMID:37787768
- mus81 (Holliday junction resolvase subunit Mus81): mus81delta (deletion, cell growth assay) PMID:37787768
- fra2: fra2delta (deletion, cell growth assay) PMID:37787768
- SPOM_SPCC553.12C: SPCC553.12cdelta (deletion, cell growth assay) PMID:37787768
- apl1: apl1delta (deletion, cell growth assay) PMID:37787768
- nca2: nca2delta (deletion, cell growth assay) PMID:37787768
- spe1: spe1delta (deletion, cell growth assay) PMID:37787768
- rga2: rga2delta (deletion, cell growth assay) PMID:37787768
- rrf1: rrf1delta (deletion, cell growth assay) PMID:34984977; rrf1delta (deletion, cell growth assay) PMID:37787768
- dsc5: dsc5delta (deletion, cell growth assay) PMID:37787768
- hip4: hip4delta (deletion, cell growth assay) PMID:37787768
- ebp1 (protein Ebp1): ebp1delta (deletion, cell growth assay) PMID:37787768
- rps2502: rps2502delta (deletion, cell growth assay) PMID:37787768
- SPOM_SPBC557.02C: SPBC557.02cdelta (deletion, cell growth assay) PMID:37787768
- rps402: rps402delta (deletion, cell growth assay) PMID:37787768
- SPOM_SPBPB21E7.11: SPBPB21E7.11delta (deletion, cell growth assay) PMID:37787768
- pds5: pds5delta (deletion, cell growth assay) PMID:37787768
- aps2: aps2delta (deletion, cell growth assay) PMID:37787768
- sla1 (La-motif domain-containing protein): sla1delta (deletion, cell growth assay) PMID:37787768
- nrk1: nrk1delta (deletion, cell growth assay) PMID:37787768
- mug58: mug58delta (deletion, cell growth assay) PMID:37787768
- atf21: atf21delta (deletion, cell growth assay) PMID:37787768
- rps2402: rps2402delta (deletion, cell growth assay) PMID:34984977; rps2402delta (deletion, cell viability assay) PMID:34984977
- ofd1: ofd1delta (deletion, cell growth assay) PMID:37787768
- kap113 (karyopherin/importin beta family nuclear import signal receptor Kap113): kap113delta (deletion, cell growth assay) PMID:37787768
- tif310: tif310delta (deletion, cell viability assay) PMID:34984977
- trm82: trm82delta (deletion, cell growth assay) PMID:37787768
- dap1: dap1delta (deletion, cell growth assay) PMID:37787768
- exo70: exo70delta (deletion, cell growth assay) PMID:37787768
- ubp1 (ubiquitin hydrolase Ubp1): ubp1delta (deletion, cell growth assay) PMID:37787768
- pet801: pet801delta (deletion, cell growth assay) PMID:37787768
- mpd2: mpd2delta (deletion, cell growth assay) PMID:37787768
- zip3: zip3delta (deletion, cell growth assay) PMID:28945192
- pfd4: pfd4delta (deletion, cell growth assay) PMID:37787768
- naa35: naa35delta (deletion, cell growth assay) PMID:37787768
- phb1: phb1delta (deletion, cell growth assay) PMID:28945192
- trs130: trs130delta (deletion, cell growth assay) PMID:37787768
- cox18: cox18delta (deletion, cell growth assay) PMID:37787768
- cpp1: cpp1delta (deletion, cell growth assay) PMID:37787768
- SPOM_SPCC126.11C: SPCC126.11cdelta (deletion, cell growth assay) PMID:37787768
- dpb4 (DNA polymerase epsilon subunit Dpb4): dpb4delta (deletion, cell growth assay) PMID:37787768
- rpa34: rpa34delta (deletion, cell growth assay) PMID:37787768
- SPOM_SPCC4G3.03: SPCC4G3.03delta (deletion, cell growth assay) PMID:37787768
- sey1: sey1delta (deletion, cell growth assay) PMID:37787768
- rit1: rit1delta (deletion, cell growth assay) PMID:37787768
- SPOM_SPBC30D10.14: SPBC30D10.14delta (deletion, cell growth assay) PMID:37787768
- pof8: pof8delta (deletion, cell growth assay) PMID:37787768
- mug122: mug122delta (deletion, cell growth assay) PMID:37787768
- rpl3801 (60S ribosomal protein eL38): rpl3801delta (deletion, cell growth assay) PMID:37787768
- fmc1: fmc1delta (deletion, cell growth assay) PMID:37787768
- btb2: btb2delta (deletion, cell growth assay) PMID:37787768
- ess1: ess1delta (deletion, cell growth assay) PMID:34984977
- eno102: eno102delta (deletion, cell growth assay) PMID:28945192
- mtd1: mtd1delta (deletion, cell growth assay) PMID:37787768
- rpl1902: rpl1902delta (deletion, cell growth assay) PMID:37787768
- rpl2401: rpl2401delta (deletion, cell growth assay) PMID:37787768
- seh1: seh1delta (deletion, cell growth assay) PMID:37787768
- pzh1: pzh1delta (deletion, cell growth assay) PMID:37787768
- SPOM_SPAP14E8.05C: SPAP14E8.05cdelta (deletion, cell growth assay) PMID:37787768
- ccs1: ccs1delta (deletion, cell growth assay) PMID:37787768
- agn1: agn1delta (deletion, cell growth assay) PMID:37787768
- put2: put2delta (deletion, cell growth assay) PMID:28945192; put2delta (deletion, cell growth assay) PMID:37787768
- ubc6: ubc6delta (deletion, cell growth assay) PMID:37787768
- hrd1: hrd1delta (deletion, cell growth assay) PMID:37787768
- end3: end3delta (deletion, cell growth assay) PMID:37787768
- ftp105: hid1delta (deletion, cell growth assay) PMID:34984977; hid1delta (deletion, cell growth assay) PMID:37787768
- ecm33: ecm33delta (deletion, cell growth assay) PMID:37787768
- pfd1: pfd1delta (deletion, cell growth assay) PMID:37787768
- mug65: spo73delta (deletion, cell growth assay) PMID:37787768
- hsp3103: hsp3103delta (deletion, cell growth assay) PMID:37787768
- SPOM_SPBC1683.02: dea3delta (deletion, cell growth assay) PMID:37787768
- gpa1: gpa1delta (deletion, cell growth assay) PMID:37787768
- SPOM_SPAC11E3.12 (uncharacterized protein): SPAC11E3.12delta (deletion, cell growth assay) PMID:37787768
- SPOM_SPAC683.03: SPAC683.03delta (deletion, cell growth assay) PMID:28945192
- rps401: rps401delta (deletion, cell growth assay) PMID:37787768
- SPOM_SPBC17A3.05C: SPBC17A3.05cdelta (deletion, cell growth assay) PMID:37787768
- nrl1: nrl1delta (deletion, cell growth assay) PMID:37787768
- sur2 (sphingosine hydroxylase/sphingolipid delta-4 desaturase Sur2): sur2delta (deletion, cell growth assay) PMID:37787768
- SPOM_SPCC338.18: SPCC338.18delta (deletion, cell growth assay) PMID:37787768
- myo1: myo1delta (deletion, cell growth assay) PMID:37787768
- hmo1: hmo1delta (deletion, cell growth assay) PMID:37787768
- oca8: oca8delta (deletion, cell growth assay) PMID:37787768
- rpl302 (60S ribosomal protein L3): rpl302delta (deletion, cell growth assay) PMID:37787768
- rad2: rad2delta (deletion, cell growth assay) PMID:37787768
- hhp1: hhp1delta (deletion, cell growth assay) PMID:37787768
- rex3: rex3delta (deletion, cell growth assay) PMID:37787768
- sdh8: sdh8delta (deletion, cell growth assay) PMID:37787768
- erv29: erv29delta (deletion, cell growth assay) PMID:37787768
- tho7: tho7delta (deletion, cell growth assay) PMID:37787768
- sde2: sde2delta (deletion, cell growth assay) PMID:37787768
- ght8: ght8delta (deletion, cell growth assay) PMID:37787768
- eaf7: eaf7delta (deletion, cell growth assay) PMID:37787768
- cap1: cap1delta (deletion, cell growth assay) PMID:37787768
- efm3: efm3delta (deletion, cell growth assay) PMID:37787768
- stp1: stp1delta (deletion, cell growth assay) PMID:37787768
- git11: git11delta (deletion, cell growth assay) PMID:37787768
- exo1 (exonuclease I Exo1): exo1delta (deletion, cell growth assay) PMID:37787768
- sec28: sec28delta (deletion, cell growth assay) PMID:37787768
- cyb502: cyb502delta (deletion, cell growth assay) PMID:37787768
- int6: int6delta (deletion, cell viability assay) PMID:34984977
- rps3002: rps3002delta (deletion, cell growth assay) PMID:37787768
- not2: not2delta (deletion, cell growth assay) PMID:37787768
- ppm1: ppm1delta (deletion, cell growth assay) PMID:37787768
- htr12: htr12delta (deletion, cell growth assay) PMID:28945192; htr12delta (deletion, cell growth assay) PMID:37787768
- SPOM_SPBC12C2.03C: SPBC12C2.03cdelta (deletion, cell growth assay) PMID:37787768
- npr2: npr2delta (deletion, cell growth assay) PMID:37787768
- cam2: cam2delta (deletion, cell growth assay) PMID:37787768
- pex3: pex3delta (deletion, cell growth assay) PMID:37787768
- arg5 (arginine specific carbamoyl-phosphate synthase subunit Arg5): arg5delta (deletion, cell growth assay) PMID:37787768
- osr1: osr1delta (deletion, cell growth assay) PMID:37787768
- erm1: erm1delta (deletion, cell growth assay) PMID:34984977; erm1delta (deletion, cell viability assay) PMID:34984977
- mef2: gfm2delta (deletion, cell growth assay) PMID:34984977
- ufd2: ufd2delta (deletion, cell growth assay) PMID:37787768
- lys9: lys9delta (deletion, cell growth assay) PMID:28945192
- mcs4: mcs4delta (deletion, cell growth assay) PMID:37787768
- hhf1: hhf1delta (deletion, cell growth assay) PMID:37787768
- frp1: frp1delta (deletion, cell growth assay) PMID:37787768
- SPOM_SPAC57A7.07C: mht1delta (deletion, cell growth assay) PMID:37787768
- rpl15: rpl15delta (deletion, cell growth assay) PMID:37787768
- ain1: ain1delta (deletion, cell growth assay) PMID:37787768
- ani1: ani1delta (deletion, cell growth assay) PMID:37787768
- bud23: bud23delta (deletion, cell growth assay) PMID:37787768
- ura5: ura5delta (deletion, cell growth assay) PMID:37787768
- psd3: psd3delta (deletion, cell growth assay) PMID:37787768
- dsc1: dsc1delta (deletion, cell growth assay) PMID:37787768
- ubx2: ubx2delta (deletion, cell growth assay) PMID:37787768
- kin1: kin1delta (deletion, cell growth assay) PMID:37787768
- SPOM_SPBC8D2.18C: sah1delta (deletion, cell growth assay) PMID:37787768
- mrl1: mrl1delta (deletion, cell growth assay) PMID:37787768
- SPOM_SPCC794.15: SPCC794.15delta (deletion, cell growth assay) PMID:37787768
- rps1701: rps1701delta (deletion, cell growth assay) PMID:37787768
- med6: med6delta (deletion, cell growth assay) PMID:37787768
- apm4: apm4delta (deletion, cell growth assay) PMID:37787768
- for3: for3delta (deletion, cell growth assay) PMID:37787768
- rqt2 (ATP-dependent RNA helicase): rqt2delta (deletion, cell growth assay) PMID:37787768
- bub3: bub3delta (deletion, cell growth assay) PMID:37787768
- ies4: ies4delta (deletion, cell growth assay) PMID:37787768
- spc19 (DASH complex subunit Spc19): spc19delta (deletion, cell growth assay) PMID:37787768
- dfg501: dfg501delta (deletion, cell growth assay) PMID:37787768
- trm112: trm112delta (deletion, cell growth assay) PMID:28945192
- rps1001: rps1001delta (deletion, cell growth assay) PMID:37787768
- SPOM_SPBC27B12.07: SPBC27B12.07delta (deletion, cell growth assay) PMID:37787768
- xrc4: xrc4delta (deletion, cell growth assay) PMID:37787768
- cbm1: cbm1delta (deletion, cell growth assay) PMID:37787768
- ham1: ham1delta (deletion, cell growth assay) PMID:37787768
- csn1: csn1delta (deletion, cell growth assay) PMID:37787768
- pka1 (cAMP-dependent protein kinase catalytic subunit Pka1): pka1delta (deletion, cell viability assay) PMID:34984977; pka1delta (deletion, cell growth assay) PMID:37787768
- ldb1: ldb1delta (deletion, cell growth assay) PMID:37787768
- rbd4: rbd4delta (deletion, cell growth assay) PMID:37787768
- otu1: otu1delta (deletion, cell growth assay) PMID:28945192
- nrm1: nrm1delta (deletion, cell growth assay) PMID:37787768
- pom34: pom34delta (deletion, cell growth assay) PMID:37787768
- rbm8 (RNA-binding protein): rbm8delta (deletion, cell growth assay) PMID:37787768
- oga1: oga1delta (deletion, cell growth assay) PMID:34984977; oga1delta (deletion, cell growth assay) PMID:37787768
- elc1: elc1delta (deletion, cell growth assay) PMID:37787768
- cit1: cit1delta (deletion, cell growth assay) PMID:37787768
- SPOM_SPAC17G6.03: efn3delta (deletion, cell growth assay) PMID:37787768
- SPOM_SPAC26A3.11: SPAC26A3.11delta (deletion, cell growth assay) PMID:37787768
- rpl1602: rpl1602delta (deletion, cell growth assay) PMID:37787768
- nod1: nod1delta (deletion, cell growth assay) PMID:37787768
- rpl3703: rpl3703delta (deletion, cell growth assay) PMID:37787768
- atg2402: atg2402delta (deletion, cell growth assay) PMID:37787768
- mfs3: mfs3delta (deletion, cell growth assay) PMID:37787768
- SPOM_SPCC594.02C (uncharacterized protein): SPCC594.02cdelta (deletion, cell growth assay) PMID:37787768
- vps10: vps10delta (deletion, cell growth assay) PMID:37787768
- SPOM_SPNCRNA.1234: SPNCRNA.1234delta (deletion, cell growth assay) PMID:34984977
- ist2: ist2delta (deletion, cell growth assay) PMID:28945192
- paf1: paf1delta (deletion, cell growth assay) PMID:37787768
- rpl3702: rpl3702delta (deletion, cell growth assay) PMID:37787768
- wis4: wis4delta (deletion, cell growth assay) PMID:37787768
- SPOM_SPAC7D4.08: SPAC7D4.08delta (deletion, cell growth assay) PMID:37787768
- ecm14: ecm14delta (deletion, cell growth assay) PMID:28945192; ecm14delta (deletion, cell growth assay) PMID:37787768
- gyp3: gyp3delta (deletion, cell growth assay) PMID:37787768
- cwf21: cwf21delta (deletion, cell growth assay) PMID:37787768
- hel2: rqt1delta (deletion, cell growth assay) PMID:37787768
- npp1: npp1delta (deletion, cell growth assay) PMID:37787768
- SPOM_SPCC1672.11C (P-type ATPase P5 type): SPCC1672.11cdelta (deletion, cell growth assay) PMID:37787768
- rpl1002: rpl1002delta (deletion, cell growth assay) PMID:37787768
- iwr1: iwr1delta (deletion, cell growth assay) PMID:28945192
- mto2: mto2delta (deletion, cell growth assay) PMID:37787768
- php2: php2delta (deletion, cell growth assay) PMID:37787768
- SPOM_SPCC622.15C: SPCC622.15cdelta (deletion, cell growth assay) PMID:28945192; SPCC622.15cdelta (deletion, cell growth assay) PMID:37787768
- new14: new14delta (deletion, cell growth assay) PMID:37787768
- nxt1: nxt1delta (deletion, cell growth assay) PMID:37787768
- sre1: sre1delta (deletion, cell growth assay) PMID:37787768
- scd2: scd2delta (deletion, cell growth assay) PMID:37787768
- mus7: mus7delta (deletion, cell growth assay) PMID:37787768
- rps1502: rps1502delta (deletion, cell viability assay) PMID:34984977; rps1502delta (deletion, cell growth assay) PMID:37787768
- sdg1: sdg1delta (deletion, cell growth assay) PMID:37787768
- hst2: hst2delta (deletion, cell growth assay) PMID:37787768
- pli1: pli1delta (deletion, cell growth assay) PMID:37787768
- SPOM_SPBC1703.13C: mir1delta (deletion, cell growth assay) PMID:37787768
- SPOM_SPAC824.03C: SPAC824.03cdelta (deletion, cell growth assay) PMID:37787768
- hht2: hht2delta (deletion, cell growth assay) PMID:37787768
- tim13: tim13delta (deletion, cell growth assay) PMID:37787768
- vps26: vps26delta (deletion, cell growth assay) PMID:37787768
- rps001: rps001delta (deletion, cell growth assay) PMID:37787768
- SPOM_SPAC1805.16C: SPAC1805.16cdelta (deletion, cell growth assay) PMID:37787768
- tef101: tef101delta (deletion, cell growth assay) PMID:37787768
- lem2: lem2delta (deletion, cell growth assay) PMID:37787768
- atd2 (aldehyde dehydrogenase): atd2delta (deletion, cell growth assay) PMID:37787768
- par1: par1delta (deletion, cell viability assay) PMID:34984977
- meu7: meu7delta (deletion, cell growth assay) PMID:37787768
- rps901: rps901delta (deletion, cell growth assay) PMID:37787768
- spn4: spn4delta (deletion, cell growth assay) PMID:37787768
- plb5: plb5delta (deletion, cell growth assay) PMID:28945192; plb5delta (deletion, cell growth assay) PMID:37787768
- rpl2402: rpl2402delta (deletion, cell growth assay) PMID:37787768
- nmd5: nmd5delta (deletion, cell growth assay) PMID:37787768
- reb1: reb1delta (deletion, cell growth assay) PMID:37787768
- eap1: eap1delta (deletion, cell growth assay) PMID:37787768
- tim18: sdh4delta (deletion, cell growth assay) PMID:37787768
- swi10: swi10delta (deletion, cell growth assay) PMID:37787768
- SPOM_SPAC27E2.03C: ola1delta (deletion, cell viability assay) PMID:34984977
- SPOM_SPAC2C4.08: SPAC2C4.08delta (deletion, cell growth assay) PMID:37787768
- gmh3: gmh3delta (deletion, cell growth assay) PMID:37787768
- dca7: dca7delta (deletion, cell growth assay) PMID:37787768
- dfg502 (mannan endo-1,6-alpha-mannosidase): dfg502delta (deletion, cell growth assay) PMID:37787768
- glc8: glc8delta (deletion, cell growth assay) PMID:28945192
- SPOM_SPBC15C4.04C: SPBC15C4.04cdelta (deletion, cell growth assay) PMID:37787768
- liz1: liz1delta (deletion, cell growth assay) PMID:37787768
- bzz1 (diacylglycerol-binding protein Bzz1): bzz1delta (deletion, cell growth assay) PMID:37787768
- clr3 (class 2 histone deacetylase Clr3): clr3delta (deletion, cell growth assay) PMID:37787768
- mce1 (citrate transporter): mce1delta (deletion, cell growth assay) PMID:37787768
- sds21: sds21delta (deletion, cell growth assay) PMID:28945192
- SPOM_SPAC5D6.04: SPAC5D6.04delta (deletion, cell growth assay) PMID:37787768
- kgd1: kgd1delta (deletion, cell viability assay) PMID:34984977
- SPOM_SPBC25B2.10: cru1delta (deletion, cell growth assay) PMID:37787768
- ubp3: ubp3delta (deletion, cell growth assay) PMID:37787768
- SPOM_SPAC824.09C: age1delta (deletion, cell growth assay) PMID:37787768
- cyr1: cyr1delta (deletion, cell growth assay) PMID:37787768
- bch1 (ChAPs family protein): bch1delta (deletion, cell growth assay) PMID:37787768
- fma1: fma1delta (deletion, cell growth assay) PMID:37787768
- nnr2: nnr2delta (deletion, cell growth assay) PMID:37787768
- ade9: ade9delta (deletion, cell growth assay) PMID:37787768
- pmc3: pmc3delta (deletion, cell growth assay) PMID:37787768
- SPOM_SPAC1B3.08 (uncharacterized protein): SPAC1B3.08delta (deletion, cell growth assay) PMID:37787768
- gpa2: gpa2delta (deletion, cell growth assay) PMID:37787768
- mug125: mug125delta (deletion, cell growth assay) PMID:37787768
- pet1: pet1delta (deletion, cell growth assay) PMID:37787768
- ecm31: ecm31delta (deletion, cell growth assay) PMID:37787768
- nem1: nem1delta (deletion, cell growth assay) PMID:37787768
- rps902: rps902delta (deletion, cell growth assay) PMID:37787768
- hpt1: hpt1delta (deletion, cell growth assay) PMID:37787768
- fpb26: fbp26delta (deletion, cell growth assay) PMID:37787768
- hry1: hry1delta (deletion, cell growth assay) PMID:37787768
- fun14: fun14delta (deletion, cell growth assay) PMID:37787768
- mrpl1: mrpl1delta (deletion, cell viability assay) PMID:34984977
- rei1: rei1delta (deletion, cell growth assay) PMID:37787768
- syt22: syt22delta (deletion, cell growth assay) PMID:37787768
- coq6: coq6delta (deletion, cell growth assay) PMID:37787768
- pxr1: pxr1delta (deletion, cell growth assay) PMID:37787768
- cmc2: cmc1delta (deletion, cell growth assay) PMID:37787768
- eng1: eng1delta (deletion, cell growth assay) PMID:37787768
- rct1: rct1delta (deletion, cell growth assay) PMID:37787768
- vps1: vps1delta (deletion, cell growth assay) PMID:37787768
- ncs1: ncs1delta (deletion, cell growth assay) PMID:28945192; ncs1delta (deletion, cell growth assay) PMID:37787768
- SPOM_SPCC1919.07: SPCC1919.07delta (deletion, cell growth assay) PMID:37787768
- new25: new25delta (deletion, cell growth assay) PMID:37787768
- sdh2: sdh2delta (deletion, cell growth assay) PMID:37787768
- ctr1: ctr1delta (deletion, cell growth assay) PMID:37787768
- coa1: coa1delta (deletion, cell growth assay) PMID:37787768
- SPOM_SPBPB7E8.01: SPBPB7E8.01delta (deletion, cell growth assay) PMID:37787768
- rnh1 (ribonuclease H Rnh1): rnh1delta (deletion, cell growth assay) PMID:37787768
- grt1: grt1delta (deletion, cell growth assay) PMID:37787768
- SPOM_SPBC685.08: SPBC685.08delta (deletion, cell growth assay) PMID:37787768
- htr11 (serine protease): htr11delta (deletion, cell growth assay) PMID:37787768
- mca1 (transcription factor): mca1delta (deletion, cell growth assay) PMID:37787768
- cpn1: cpn1delta (deletion, cell growth assay) PMID:37787768
- vrp1: vrp1delta (deletion, cell growth assay) PMID:37787768
- asp1: asp1delta (deletion, cell growth assay) PMID:37787768
- mak3: mak3delta (deletion, cell growth assay) PMID:37787768
- mpr1: mpr1delta (deletion, cell growth assay) PMID:37787768
- nep1: nep1delta (deletion, cell growth assay) PMID:37787768
- arp8: arp8delta (deletion, cell growth assay) PMID:37787768
- php5: php5delta (deletion, cell viability assay) PMID:34984977
- SPOM_SPCC126.08C: SPCC126.08cdelta (deletion, cell growth assay) PMID:28945192
- pcs60: pcs60delta (deletion, cell growth assay) PMID:37787768
- idn1 (gluconokinase): idn1delta (deletion, cell growth assay) PMID:37787768
- erv41 (COPII-coated vesicle-associated protein Erv41): erv41delta (deletion, cell growth assay) PMID:37787768
- gef1: gef1delta (deletion, cell growth assay) PMID:28945192
- dip5: dip5delta (deletion, cell growth assay) PMID:37787768
- pby1: pby1delta (deletion, cell growth assay) PMID:37787768
- fkh1: fkh1delta (deletion, cell growth assay) PMID:37787768
- hip1: hip1delta (deletion, cell growth assay) PMID:28945192
- pph3: pph3delta (deletion, cell growth assay) PMID:37787768
- trm11: trm11delta (deletion, cell growth assay) PMID:37787768
- nab2: nab2delta (deletion, cell growth assay) PMID:37787768
- mac1: mac1delta (deletion, cell growth assay) PMID:37787768
- cph1: cph1delta (deletion, cell growth assay) PMID:37787768
- hos2: hos2delta (deletion, cell growth assay) PMID:28945192
- rad16: rad16delta (deletion, cell growth assay) PMID:37787768
- spo20: spo20delta (deletion, cell growth assay) PMID:37787768
- cmp7 (ESCRT III complex subunit): cmp7delta (deletion, cell growth assay) PMID:37787768
- naa50: naa50delta (deletion, cell growth assay) PMID:37787768
- obr1: obr1delta (deletion, cell growth assay) PMID:28945192
- eme1: eme1delta (deletion, cell growth assay) PMID:28945192
- pan3: pan3delta (deletion, cell growth assay) PMID:37787768
- ubr11: ubr11delta (deletion, cell growth assay) PMID:37787768
- rps2401: rps2401delta (deletion, cell growth assay) PMID:37787768
- ppk26: pan302delta (deletion, cell growth assay) PMID:28945192; pan302delta (deletion, cell growth assay) PMID:37787768
- plc1: plc1delta (deletion, cell growth assay) PMID:37787768
- rpl4301: rpl4301delta (deletion, cell growth assay) PMID:37787768
- get2: get2delta (deletion, cell growth assay) PMID:37787768
- SPOM_SPAC18B11.11: SPAC18B11.11delta (deletion, cell growth assay) PMID:37787768
- SPOM_SPCC965.13: SPCC965.13delta (deletion, cell growth assay) PMID:37787768
- erg28: erg28delta (deletion, cell growth assay) PMID:37787768
- ptc2: ptc2delta (deletion, cell growth assay) PMID:37787768
- SPOM_SPBP8B7.31: SPBP8B7.31delta (deletion, cell growth assay) PMID:28945192; SPBP8B7.31delta (deletion, cell growth assay) PMID:34984977
- hot15: hot15delta (deletion, cell growth assay) PMID:37787768
- hrp1: hrp1delta (deletion, cell growth assay) PMID:37787768
- fft2: fft2delta (deletion, cell growth assay) PMID:37787768
- SPOM_SPCC777.17C: SPCC777.17cdelta (deletion, cell growth assay) PMID:37787768
- pub1: pub1delta (deletion, cell growth assay) PMID:37787768
- mto1: mto1delta (deletion, cell growth assay) PMID:37787768
- SPOM_SPBC18E5.10: SPBC18E5.10delta (deletion, cell growth assay) PMID:37787768
- SPOM_SPAC1705.02 (uncharacterized protein): SPAC1705.02delta (deletion, cell growth assay) PMID:37787768
- apn2: apn2delta (deletion, cell growth assay) PMID:37787768
- agl1: agl1delta (deletion, cell growth assay) PMID:37787768
- dbl5 (ubiquitin-protein ligase E3 Dbl5): dbl5delta (deletion, cell growth assay) PMID:28945192
- rps1102: rps1102delta (deletion, cell growth assay) PMID:37787768
- rps1201 (40S ribosomal protein eS12): rps1201delta (deletion, cell growth assay) PMID:37787768
- rpl3602: rpl3602delta (deletion, cell growth assay) PMID:37787768
- uba2: uba2delta (deletion, cell growth assay) PMID:37787768
- snt1: snt1delta (deletion, cell growth assay) PMID:37787768
- rps1501: rps1501delta (deletion, cell growth assay) PMID:37787768
- mug70: mug70delta (deletion, cell growth assay) PMID:37787768
- bdc1: bdc1delta (deletion, cell growth assay) PMID:37787768
- aut12: mon1delta (deletion, cell growth assay) PMID:28945192
- rpl803: rpl803delta (deletion, cell growth assay) PMID:37787768
- cox5: cox5delta (deletion, cell growth assay) PMID:37787768
- pre9: pre9delta (deletion, cell growth assay) PMID:37787768
- SPOM_SPCC126.01C: SPCC126.01cdelta (deletion, cell growth assay) PMID:28945192
- atp7: atp7delta (deletion, cell growth assay) PMID:37787768
- rpl1201: rpl1201delta (deletion, cell growth assay) PMID:37787768
- rep2: rep2delta (deletion, cell growth assay) PMID:37787768
- tra1: tra1delta (deletion, cell growth assay) PMID:37787768
- lip2: lip2delta (deletion, cell growth assay) PMID:37787768
- rex4 (exoribonuclease Rex4): rex4delta (deletion, cell growth assay) PMID:37787768
- ulp2 (SUMO deconjugating cysteine peptidase Ulp2): ulp2delta (deletion, cell growth assay) PMID:37787768
- knk1: knk1delta (deletion, cell growth assay) PMID:37787768
- adh1: adh1delta (deletion, cell viability assay) PMID:34984977
- acp2: acp2delta (deletion, cell growth assay) PMID:37787768
- sdc1 (Set1C complex and Lid2 complex subunit, Dpy-30 domain Sdc1): sdc1delta (deletion, cell growth assay) PMID:37787768
- hem3: hem3delta (deletion, cell growth assay) PMID:37787768
- stc1: stc1delta (deletion, cell growth assay) PMID:37787768
- spp27: spp27delta (deletion, cell growth assay) PMID:37787768
- pan2: pan2delta (deletion, cell growth assay) PMID:37787768
- ubp14: ubp14delta (deletion, cell growth assay) PMID:37787768
- cgs2: cgs2delta (deletion, cell growth assay) PMID:37787768
- nup124: nup124delta (deletion, cell growth assay) PMID:37787768
- ght5 (plasma membrane high-affinity glucose/fructose:proton symporter Ght5): ght5delta (deletion, cell growth assay) PMID:37787768
- SPOM_SPBC9B6.11C: SPBC9B6.11cdelta (deletion, cell growth assay) PMID:37787768
- get1: get1delta (deletion, cell growth assay) PMID:37787768
- rtf2: rtf2delta (deletion, cell growth assay) PMID:37787768
- cta3: cta3delta (deletion, cell growth assay) PMID:37787768
- rps2601: rps2601delta (deletion, cell growth assay) PMID:37787768
